Signature: UmbilicalCordBloodCells_Miyagawa09_58genes
Species: Homo sapiens
Database: GeneSigDB
Description: Table 4. Genes upregulated in CD4+T cells from peripheral blood (PB)
Tissue: Umbilical Cord Blood Cells
Study organism: Human
Platform: affy_U133Plus2
Source paper: PMID 20067540, Table41

Genes (57):
- AC096579.7
- ADCY9 (adenylate cyclase 9)
- ADRB2 (adrenoceptor beta 2)
- AICDA (activation induced cytidine deaminase)
- AL928654.7
- ARHGEF12 (Rho guanine nucleotide exchange factor 12)
- CADM1 (cell adhesion molecule 1)
- CCL22 (C-C motif chemokine ligand 22)
- CCL28 (C-C motif chemokine ligand 28)
- CCL5 (C-C motif chemokine ligand 5)
- CCR3 (C-C motif chemokine receptor 3)
- CD86 (CD86 molecule)
- CX3CR1 (C-X3-C motif chemokine receptor 1)
- CXCL10 (C-X-C motif chemokine ligand 10)
- FBXO16 (F-box protein 16)
- GAS2L1 (growth arrest specific 2 like 1)
- GNLY (granulysin)
- GPR160 (G protein-coupled receptor 160)
- GPR27 (G protein-coupled receptor 27)
- HLA-DMA (major histocompatibility complex, class II, DM alpha)
- HLA-DMB (major histocompatibility complex, class II, DM beta)
- HLA-DPA1 (major histocompatibility complex, class II, DP alpha 1)
- HLA-DQA2 (major histocompatibility complex, class II, DQ alpha 2)
- HLA-DQB1 (major histocompatibility complex, class II, DQ beta 1)
- HLA-DRA (major histocompatibility complex, class II, DR alpha)
- HLA-DRB1 (major histocompatibility complex, class II, DR beta 1)
- HLA-DRB5 (major histocompatibility complex, class II, DR beta 5)
- IGFBP3 (insulin like growth factor binding protein 3)
- IGHV1-69 (immunoglobulin heavy variable 1-69)
- IGKV1D-17 (immunoglobulin kappa variable 1D-17)
- IGLC2 (immunoglobulin lambda constant 2)
- IL17RB (interleukin 17 receptor B)
- IL3RA (interleukin 3 receptor subunit alpha)
- IL6R (interleukin 6 receptor)
- IL7 (interleukin 7)
- ISG20 (interferon stimulated exonuclease gene 20)
- KIF5C (kinesin family member 5C)
- MXI1 (MAX interactor 1, dimerization protein)
- MYBL1 (MYB proto-oncogene like 1)
- NKG7 (natural killer cell granule protein 7)
- PDGFD (platelet derived growth factor D)
- PLXND1 (plexin D1)
- PRF1 (perforin 1)
- PRKCE (protein kinase C epsilon)
- PROK2 (prokineticin 2)
- PTCH1 (patched 1)
- PTPRM (protein tyrosine phosphatase receptor type M)
- RNASE4 (ribonuclease A family member 4)
- RNASE6 (ribonuclease A family member 6)
- S1PR5 (sphingosine-1-phosphate receptor 5)
- TCF4 (transcription factor 4)
- TGFBR3 (transforming growth factor beta receptor 3)
- TRERF1 (transcriptional regulating factor 1)
- TSPO (translocator protein)
- WWOX (WW domain containing oxidoreductase)
- ZEB2 (zinc finger E-box binding homeobox 2)
- ZSCAN26 (zinc finger and SCAN domain containing 26)
